# PHLDB2

Organism: Homo sapiens
Source: miEAA, NPInter mature

microRNAs (6):
- hsa-miR-143-3p
- hsa-miR-935
- hsa-miR-548o-3p
- hsa-miR-1323
- hsa-miR-101-3p
- hsa-miR-9-3p
